Organism: Homo sapiens
Source: Enrichr
Each entry lists genes associated with a disease.

CPAP, CEP63, RBBP8, PCNT, ATR (SECKEL SYNDROME 2)
MAGI2, GHR, CCL8, ARX, KLHL17, IGF1, SHOX, GH1 (SHORT STATURE, IDIOPATHIC, X-LINKED)
HCL2, RHCE, MC1R, CDKN2A, SLC45A2, MAPK1, BRAF, EPHB2 (SKIN/HAIR/EYE PIGMENTATION, VARIATION IN, 2 (disorder))
EVC, SHH, SIX3, PTCH1, GLI2, EVC2 (SOLITARY MEDIAN MAXILLARY CENTRAL INCISOR)
PTHLH, PRDX5, PLP1, PDXP, L1CAM (SPASTIC PARAPLEGIA 2, X-LINKED (disorder))
CREBBP, OPN1LW, PCBP4, EIF4E, SPTB, GATA1, PAG1 (SPHEROCYTOSIS, HEREDITARY, 2)
DDX19A, LAS1L, DDX46, DHX16, IGHMBP2 (SPINAL MUSCULAR ATROPHY WITH RESPIRATORY DISTRESS 1)
UVRAG, CDKN1C, EEC1, RPE65, CKAP4, TP63 (SPLIT-HAND/FOOT MALFORMATION 4)
RIPPLY2, HES7, LFNG, MESP2, JAG1, TBX6, DLL3 (SPONDYLOCOSTAL DYSOSTOSIS, AUTOSOMAL RECESSIVE 2)
RIPPLY2, HES7, LFNG, MESP2, TBX6, DLL3 (SPONDYLOCOSTAL DYSOSTOSIS, AUTOSOMAL RECESSIVE 3)
HCN4, KCNE3, GYG1, SCN3B, SCN1B (ST segment elevation (finding))
POMC, TFRC, CLTC, SLC4A1, STOM, RHAG (STOMATOCYTOSIS I)
IL4I1, MT-ATP6, NUP62, MT-ND4, ADAR (STRIATONIGRAL DEGENERATION, INFANTILE (disorder))
C1QA, DNASE1, PRKCD, DNASE1L3, C4A (SYSTEMIC LUPUS ERYTHEMATOSUS 16)
SETX, FMR1, CACNA1A, ALS2, ANO10, PMPCA, TPP1, SPG11 (Saccadic smooth pursuit)
COL3A1, MMP1, NOS3, ENG, TGFBR3 (Saccular Aneurysm)
TBX1, VANGL1, RYR1, SHH, PTH1R, FUZ, MNX1, PCSK5 (Sacral agenesis)
KDF1, NFKBIA, RECQL4, EBP, FOXC1, FBXL4, SOST, SHANK3 (Saddle nose)
LMNA, ABCB1, NTRK1, TBC1D9, TP53 (Sarcoma, metastatic)
LETM1, NELFA, NSD2, ALX4, MSX2, UBR1, DLL4 (Scalp defect)
LMNA, STS, FLG, ABCA12, APOC1 (Scaly skin)
ECM1, CYP26C1, ADAMTS2, CHST14, IKBKG, PPOX (Scar Tissue)
GALNS, PAGR1, GAST, HOXD13, CALR, TRIM21 (Scarlet Fever)
COLEC11, MASP1, ASIP, KRT14, MITF, MPV17 (Schamberg Disease)
IL7, SMARCAL1, ZRANB3, ELN, SMARCA2, SMARCA4, IL7R (Schimke immunoosseous dysplasia)
EMX2, COL4A1, SHH, SIX3, EPG5, WDR62 (Schizencephaly)
GJD2, CELSR1, SLC30A4, BDNF, CHRNA7, MLC1, DRD4 (Schizophrenia, Catatonic)
CD40, ASCC1, CSF2, LAMC2, NFKB1, ARHGEF7, FOXP2 (Schizotypal Personality Disorder)
CABIN1, SMARCB1, SMARCA1, PRKAR1A, NF2, LZTR1, MED16, COQ6 (Schwannomatosis)
SUZ12, EED, WT1, AXL, NF1 (Schwannomatosis, Plexiform)
MYDGF, STAT1, IL27, IL17D, IL2 (Scleritis)
CCN2, LMNA, UROD, PAH, UROS, LBR, LEMD3, SLC29A3 (Scleroderma-like secondary cutaneous sclerosis)
DES, CREB3L1, FUS, CREB3L2, CREB3L3, EWSR1, TCF4, MUC4 (Sclerosing Epithelioid Fibrosarcoma)
LOC105369230, PRF1, TNF, HLA-DRB1, RBM45 (Sclerosing lymphocytic lobulitis)
NOTCH3, TGFB1, SETBP1, ANKH, FLNA, LBR, AMER1 (Sclerosis of skull base)
COL1A1, NOG, LRP5, LRP4, SOST, BMP6 (Sclerosteosis)
ANO1, ABCB4, MMD, ANO10, ANO5, ANO6 (Scott Syndrome)
PRNP, ADAM10, SSBP1, ATF6, CD40LG, SOD1 (Scrapie)
KCNJ10, KCNC4, KCNA3, KCNJ16, HNF1B (SeSAME syndrome)
GLB1, NPC2, SMPD1, APOE, NPC1 (Sea-Blue Histiocyte Syndrome)

Collection: DisGeNET
